Set: TG(18:3(9Z,12Z,15Z)/20:3(5Z,8Z,11Z)/22:6(4Z,7Z,10Z,13Z,16Z,19Z))
Species: Homo sapiens
Database: Harmonizome dataset HMDB Metabolites of Enzymes
Link: http://www.hmdb.ca/metabolites/HMDB55237
Set type: metabolite
Association: protein-metabolite associations by manual literature curation
Measurement: association by literature curation

Genes (34):
- PNLIPRP1 (pancreatic lipase related protein 1)
- LIPF (lipase F, gastric type)
- CPT1B (carnitine palmitoyltransferase 1B)
- LIPA (lipase A, lysosomal acid type)
- CETP (cholesteryl ester transfer protein)
- SLC27A1 (solute carrier family 27 member 1)
- APOB (apolipoprotein B)
- DGAT1 (diacylglycerol O-acyltransferase 1)
- APOC3 (apolipoprotein C3)
- PNPLA3 (patatin like domain 3, 1-acylglycerol-3-phosphate O-acyltransferase)
- PNPLA4 (patatin like domain 4, phospholipase and triacylglycerol lipase)
- MOGAT3 (monoacylglycerol O-acyltransferase 3)
- CPT1A (carnitine palmitoyltransferase 1A)
- CD36 (CD36 molecule (CD36 blood group))
- CPT2 (carnitine palmitoyltransferase 2)
- DGAT2 (diacylglycerol O-acyltransferase 2)
- LIPE (lipase E, hormone sensitive type)
- PNLIPRP2 (pancreatic lipase related protein 2 (gene/pseudogene))
- APOA5 (apolipoprotein A5)
- MOGAT1 (monoacylglycerol O-acyltransferase 1)
- APOA4 (apolipoprotein A4)
- LIPG (lipase G, endothelial type)
- CEL (carboxyl ester lipase)
- PLB1 (phospholipase B1)
- MTTP (microsomal triglyceride transfer protein)
- APOE (apolipoprotein E)
- LPL (lipoprotein lipase)
- APOA1 (apolipoprotein A1)
- CES1 (carboxylesterase 1)
- LIPC (lipase C, hepatic type)
- P4HB (prolyl 4-hydroxylase subunit beta)
- MOGAT2 (monoacylglycerol O-acyltransferase 2)
- MGLL (monoglyceride lipase)
- PNLIP (pancreatic lipase)
